Set: celiac disease
Species: Homo sapiens
Database: Harmonizome dataset GWASdb SNP-Disease Associations
Description: A food allergy that is caused by a reaction located_in small intestine to gliadin, a prolamin (gluten protein) found in wheat, and similar proteins found in the crops of the tribe Triticeae. The disease is associated with HLA-DQ gene. It has_symptom abdominal pain, has_symptom constipation, has_symptom diarrhea, has_symptom nausea and vomiting, and has_symptom loss of appetite.. A malabsorption syndrome that is precipitated by the ingestion of GLUTEN-containing foods, such as wheat, rye, and barley. It is characterized by INFLAMMATION of the SMALL INTESTINE, loss of MICROVILLI structure, failed INTESTINAL ABSORPTION, and MALNUTRITION.|A food hypersensitivity that is caused by a reaction located_in small intestine to gliadin, a prolamin (gluten protein) found in wheat, and similar proteins found in the crops of the tribe Triticeae. The disease is associated with HLA-DQ gene. It has_symptom abdominal pain, has_symptom constipation, has_symptom diarrhea, has_symptom nausea and vomiting, and has_symptom loss of appetite.|A malabsorption syndrome that is precipitated by the ingestion of foods containing GLUTEN, such as wheat, rye, and barley. It is characterized by INFLAMMATION of the SMALL INTESTINE, loss of MICROVILLI structure, failed INTESTINAL ABSORPTION, and MALNUTRITION. (Experimental Factor Ontology, EFO_0001060)
Link: http://jjwanglab.org/gwasdb/gwasdb2/gwasdb2/go_trait/DOID:10608
Set type: disease
Association: gene-disease associations by manual GWAS curation
Measurement: genetic association by data aggregation from genome-wide association and other genetic association studies

Genes (208):
HLA-DQA1 LPP BLTP1 SH2B3 ATXN2 PTPRK ZMIZ1 PUS10 ETS1 TAGAP TRAF1 REL PTPN2 MMEL1 ANKRD55 IL2RA CCR6 CD247 TNPO3 YDJC BACH2 STAT4 SPRED2 IRF4 ICOSLG
CD40 UBASH3A ICOS PLEK ARHGAP31 CTLA4 KIF5A UBE2L3 ELMO1 INAVA TMEM187 MACIR FAM107A ZFP36L1 NFIA FRMD4B GLB1 DDX6 PPP1R12B MYNN PLEKHA1 IFI16 WNT3 TPTE CD28
PFKFB3 TG ALPK2 RUNX3 MTTP KLK2 PPP2R3C HYDIN STK32B TGFBR3 SPECC1 CNTN4 PRKCZ NTM LINC00466 IL18RAP NUP98 SORCS1 GFRA1 LOC284395 RBFOX3 PTCHD4 ABTB2 SLC6A13 MTCH1
ITPK1 RYR3 POU2F1 MLLT3 LINGO2 FOXD3 RGS1 MAML3 ARHGAP44 BCRP2 LTF TSPAN18 WWOX TIPRL FERMT1 BTN3A2 CCDC91 DPP10 IKBKE DNAH8 PGM1 ATP6V1E1 MOB3B BCL2 THEMIS
KIFAP3 KCNK10 PCDH11Y SNED1 UNC5C ADGRL2 MACROD2 VPS13A BORCS5 AGPAT2 POLN LCT SMARCA2 OPHN1 MYO5A ALG9 VAV3 ZNF496 PPP3CA SHISAL1 CPM FFAR4 NCR2 WT1 NELL1
PDE8A SHISA9 ERGIC1 ABCC8 FAM24A MICAL3 LAMA2 WSCD1 DNAH12 HPSE2 KANK4 LIN7A SLC35D1 VIM SEMA5A UROC1 CACNA1A PKN2 CARD11 NTNG1 L3MBTL4 PPARA ATXN1 BMPR1B CBLB
TGFB2 ADARB2 SLC9A4 DHRS3 UBE2Q2P1 PIEZO2 PKD1L2 PVR BID RGS10 BTN2A1 TGM3 GRIK4 PRR5L KIAA1217 LOC100506274 OR51E2 E2F3 ADI1 SOX2-OT PDPN VWC2L CAPN14 METTL18 CAGE1
DNAH14 PRUNE2 FAM135B VSTM4 GALNTL6 DOK6 ADRA1B TAF7L TFIP11 DGKG KIAA0319 NUAK1 SRRD NRXN3 IGSF23 MAGED1 MIER1 HTR2C SIL1 SYT1 SLC16A1 MIR99AHG PRDM10 NRROS COX20
ADAD1 PRAM1 USH2A DCN RNF213 ATP2B3 ARMC9 PKIB
